# negative regulation of cystathionine beta-synthase activity (GO:1904042)

Organism: Homo sapiens
Source: miEAA, GO Annotations indirect mature

microRNAs (2):
- hsa-miR-19b-3p
- hsa-let-7b-5p
